Organism: Homo sapiens
Source: ChEA3 tissue library, urinary
Content: genes co-expressed with the factor in samples of this tissue

Co-expressed genes (300):
WIZ STRN4 TELO2 MTA1 RAVER1 SNAPC4 AXIN1 MEN1 SETD1A NDOR1 KAT2A MED24 TRIM28 KDM5C ATP13A1 INTS1 AGAP3 KIF7 CSNK1G2 CHERP HCFC1 POLD1 ARHGAP39 SCRIB SBF1
BTBD2 XRCC3 TYK2 GTPBP3 KHSRP MAZ UPF1 ANKRD13B RBM10 IRF2BP1 BRAT1 ZC3H4 SYMPK FBRS WDR5 CC2D1A ENTR1 DNAAF5 SF3A2 NELFB ZNF282 FBXL19 PRRT4 FBRSL1 EDC4
DHX30 U2AF2 LLGL1 KLHL17 FAAP100 DOT1L ILF3 AMH CCAR2 STK11 UBE2O NSMF MEGF8 INPPL1 TMEM201 LIG1 RNF40 POLRMT PRR12 E2F1 REXO1 ADAM11 CHTF18 HES4 ZNF324
KATNB1 TRABD CPSF1 PPP6R1 BAG6 EN2 TNPO2 ADAMTS13 MLLT1 TBL3 ZNF446 PTBP1 MED25 TSEN54 GPSM1 SUPT5H CIC GMEB2 CAPN15 GTF3C5 LRP3 RHOT2 DVL1 PRRC2B DDX54
ANKRD63 PRRC2A DUS1L TMEM94 ZMYND19 MIGA2 TEX22 CCDC97 MEPCE MAML1 BAP1 ZBTB12 CSK RABL6 KRI1 CTBP1 TBKBP1 PIDD1 SCAF1 CBX2 TAF6L MBD3 AARS2 CTB-50L17.10 UNK
GSK3A PRR22 MCM7 TAB1 USP22 DVL2 OGFR ZNF687 MAP3K10 PELP1 TCF3 PIK3R2 EDC3 ATXN7L3 COQ8A DCAF15 GATAD2A MYBBP1A TNRC18 WRNIP1 GCN1 FZR1 ISL2 POLG H2AX
VARS2 HIRA AP3D1 ZNF768 ATXN2L SART1 CRAMP1 UBA1 CAD KRABD3 PANK4 FRAT1 PPP5C HNRNPUL1 ADAT3 WDR88 BTBD6 FASN SRRT INCENP TCOF1 THOP1 POLE PCNX3 LRRC14
NADK TAOK2 CARM1 ZNF777 NUP188 RANBP3 DENND4B PPP1R26 TRIM11 DHX34 CDK16 RECQL4 CNOT3 LARP1 CFAP119 KMT2B SF3A1 LSM14B LRRC45 ASIC3 FAM53B ADGRL1 NCDN NPAS1 NACC1
PAXX BAHCC1 FASTK CEP131 HIC2 DUS3L SPINDOC PRCC BRD3 SARS2 EEF1G TP73 MKS1 ZNF787 CENPT RBM14 TIGD5 TMEM250 TBC1D9B NKX3-2 KCTD15 E4F1 ABHD17A GGA3 UHRF1
CASKIN1 CDT1 PDIA2 EMILIN3 ARHGDIA SEC16A CBX6 CHAF1A ESPL1 PRDM13 WNK2 PRKCSH DHX38 CPSF7 KLC2 ZNF865 TBC1D10B TRMT2A TTLL12 SAMD1 FBF1 SMARCA4 KMT5A HNRNPL TAF4
TIMELESS MCM2 RFX1 UCKL1 GIT1 POM121 ZNF316 RP11-958N24.1 ENTREP3 DIDO1 BRF1 GTF3C1 RBM15B ZNF837 WRAP73 SGSM3 PHRF1 UBQLN4 ZNF592 ZDHHC8 INO80E B4GALT2 PRR14 RP11-216L13.21 MAP1S
PRPF19 NOC2L AAMP RTEL1 EIF4G1 TMEM161A PI4KB TFDP1 AAAS ACAP3 NCKAP5L IPO4 NELFA ATG2A FARSA KIF22 RPL7A MCIDAS KCNB2 NPHP4 SLC16A8 ELK1 SMARCD2 PHF2 BCOR

Transcription factor: ZNF512B (zinc finger protein 512B)
